Organism: Homo sapiens
Source: Rat Genome Database disease ontology annotations
Evidence codes: IAGP association of genotype and phenotype

Genes annotated directly (3):
- LOC107133510: IAGP from ClinVar PMID:11741197; IAGP from ClinVar PMID:11939510; IAGP from ClinVar PMID:24099628
- LOC106099062: IAGP from ClinVar PMID:24099628
- HBB (hemoglobin subunit beta): IAGP from ClinVar; IAGP from OMIM; IAGP from ClinVar PMID:10722117; 20 more

Disease: familial erythrocytosis 6
A primary polycythemia characterized by high oxygen affinity hemoglobin and compensatory polycythemia that has material basis in heterozygous mutation in HBB on chromosome 11p15.4.
Identifier: DOID:0111632
Synonyms: beta-globin type erythrocytosis; beta-globin type polycythemia; ECYT6; erythrocytosis 6
Parent terms: is a primary polycythemia
